Relations of Homo sapiens PTPRJ in curated interaction databases, through Pathway Commons

PTPRJ interacts with ALK (IntAct) [PMID 19167335]; ANP32B (IntAct/BioGRID) [PMID 24412244]; APOA1 (IntAct) [PMID 33845483]; BAAT (IntAct/BioGRID) [PMID 24412244]; BAP1 (IntAct/BioGRID) [PMID 25640309]; C19orf25 (IntAct/BioGRID) [PMID 27880917]; C1orf226 (IntAct/BioGRID) [PMID 27880917]; CASC3 (IntAct/BioGRID) [PMID 25640309]; CBL (IntAct) [PMID 19167335]; CDC42 (BioGRID) [PMID 31871319]; CDH1 (BioGRID) [PMID 25468996]; CDH2 (IntAct) [PMID 19167335]; CDS2 (BioGRID) [PMID 33961781]; CFTR (IntAct) [PMID 36012204]; CNKSR1 (BioGRID) [PMID 34187934]; CSF3 (BioGRID) [PMID 33961781]; CSK (IntAct) [PMID 19167335]; CTNNB1 (IntAct/BioGRID/HPRD) [PMID 12370829, 19167335]; CTNND1 (IntAct/BioGRID/HPRD) [PMID 12370829, 12475979]; CYP17A1 (IntAct/BioGRID) [PMID 25640309]; EGFR (IntAct/BioGRID/HPRD) [PMID 9115287, 19167335, 19836242]; EPOR (IntAct) [PMID 19167335]; EPSTI1 (IntAct/BioGRID) [PMID 25640309]; ERBB2 (IntAct) [PMID 19167335]; FANCC (IntAct/BioGRID) [PMID 24412244].
PTPRJ interacts with FBP1 (IntAct/BioGRID) [PMID 24412244]; FBXO2 (BioGRID) [PMID 33961781]; FBXO6 (BioGRID) [PMID 22268729]; FLT1 (IntAct) [PMID 12771128, 16893970]; FLT3 (IntAct) [PMID 23650535]; GAB1 (IntAct) [PMID 12475979, 19167335]; GHR (IntAct) [PMID 19167335]; GRB2 (IntAct/BioGRID) [PMID 21706016]; GRIN2B (IntAct) [PMID 19167335]; HEMGN (IntAct/BioGRID) [PMID 24412244]; HNRNPH1 (BioGRID) [PMID 26760575]; HNRNPL (BioGRID) [PMID 28611215]; HOXC6 (IntAct/BioGRID) [PMID 25640309]; HRAS (IntAct/BioGRID) [PMID 24412244, 30639242]; IFITM1 (BioGRID) [PMID 34709727]; IFITM3 (BioGRID) [PMID 34709727]; IL2RG (HPRD) [PMID 12370829]; INSR (IntAct) [PMID 19167335]; JAK2 (IntAct) [PMID 19167335]; JUP (IntAct/HPRD) [PMID 12370829]; KCNK3 (IntAct) [PMID 36012204]; KDR (IntAct) [PMID 18936167]; KIT (IntAct) [PMID 19167335]; KLK7 (IntAct/BioGRID) [PMID 25640309]; KLK9 (IntAct/BioGRID) [PMID 25640309].
PTPRJ interacts with KRAS (BioGRID) [PMID 30639242, 34079125]; LAT (IntAct/BioGRID/HPRD) [PMID 11259588]; LCK (IntAct) [PMID 19167335]; LEPR (IntAct) [PMID 19167335]; LGALS1 (BioGRID) [PMID 33961781]; LGALS3 (IntAct/BioGRID) [PMID 26186194, 28514442, 33961781]; LGALS7 (BioGRID) [PMID 33961781]; LGALS7B (BioGRID) [PMID 33961781]; LGALS8 (IntAct/BioGRID) [PMID 26186194, 28514442, 33961781]; LGALS9 (IntAct/BioGRID) [PMID 26186194, 28514442, 33961781]; LYPD3 (IntAct/BioGRID) [PMID 25640309]; MAP2K1 (IntAct/BioGRID) [PMID 24412244]; MAPK1 (IntAct) [PMID 19494114]; MAPK3 (IntAct) [PMID 19167335, 19494114]; MET (IntAct/HPRD) [PMID 12370829, 12475979, 19167335]; NANS (IntAct/BioGRID) [PMID 24412244]; NOP2 (HPRD) [PMID 12370829]; NOS1AP (IntAct/BioGRID) [PMID 27880917]; NSF (IntAct) [PMID 19167335]; NTRK1 (IntAct) [PMID 19167335]; PDGFRB (IntAct/HPRD) [PMID 10821867, 12062403, 19167335]; PDPK1 (IntAct) [PMID 19167335]; PKP4 (IntAct) [PMID 19167335]; PLCG1 (BioGRID/HPRD) [PMID 11259588]; PPP1R12A (IntAct) [PMID 19167335].
PTPRJ interacts with PPP2CB (IntAct/BioGRID) [PMID 24412244]; PPP3R2 (IntAct/BioGRID) [PMID 24412244]; PRDM14 (IntAct/BioGRID) [PMID 25640309]; PRKN (BioGRID) [PMID 35256949]; PXN (IntAct) [PMID 19167335]; RAB11A (BioGRID) [PMID 34079125, 37232246]; RAB11FIP1 (IntAct/BioGRID) [PMID 27880917]; RAB25 (BioGRID) [PMID 37232246]; RAC1 (BioGRID) [PMID 31871319]; RAC2 (BioGRID) [PMID 31871319]; RAC3 (BioGRID) [PMID 31871319]; RASA1 (IntAct/BioGRID) [PMID 24412244]; RHOA (BioGRID) [PMID 31871319]; RHOB (BioGRID) [PMID 31871319]; RHOC (BioGRID) [PMID 31871319]; RHOD (BioGRID) [PMID 31871319]; RHOF (BioGRID) [PMID 31871319]; RHOG (BioGRID) [PMID 31871319]; RHOH (BioGRID) [PMID 31871319]; RHOJ (BioGRID) [PMID 31871319]; RHOQ (BioGRID) [PMID 31871319]; RHOU (BioGRID) [PMID 31871319]; RHOV (BioGRID) [PMID 31871319]; RIGI (BioGRID) [PMID 32513696]; RINT1 (IntAct/BioGRID) [PMID 27880917].
PTPRJ interacts with RPL8 (IntAct/BioGRID) [PMID 30021884]; SDCBP (BioGRID/HPRD) [PMID 12403354]; SFRP4 (IntAct/BioGRID) [PMID 24412244]; STX7 (BioGRID) [PMID 34079125]; TEC (IntAct) [PMID 19167335]; TEK (IntAct) [PMID 19167335]; TGOLN2 (BioGRID) [PMID 35696571]; TIE1 (IntAct) [PMID 19167335]; TMEFF1 (IntAct/BioGRID) [PMID 24412244]; TNFRSF10C (BioGRID) [PMID 33961781]; TNK2 (IntAct) [PMID 19167335]; TRIM25 (IntAct/BioGRID) [PMID 25640309, 29117863]; TRMO (IntAct/BioGRID) [PMID 24412244]; TSTD2 (IntAct/BioGRID) [PMID 24412244]; VIRMA (BioGRID) [PMID 29507755]; WAS (IntAct) [PMID 19167335]; ZNF510 (IntAct/BioGRID) [PMID 24412244].